Organism: Rattus norvegicus
Source: Gene Ontology annotations
Aspect: biological process
Evidence codes: IBA biological aspect of ancestor; IDA direct assay; IEA electronic annotation; ISO sequence orthology; ISS sequence or structural similarity

Genes annotated directly (6):
- Glud1 (glutamate dehydrogenase 1): involved in, ISS; ISO
- Ucp2 (uncoupling protein 2): involved in, ISS; IEA; ISO
- Sirt4 (sirtuin 4): involved in, IEA; ISO
- Cad (carbamoyl-phosphate synthetase 2, aspartate transcarbamylase, and dihydroorotase): involved in, IEA; IBA
- Cps1 (carbamoyl-phosphate synthase 1): involved in, IEA; IBA
- Pfas (phosphoribosylformylglycinamidine synthase): involved in, IDA PMID:3436958; IEA

Genes annotated directly: involved in, IEA (5):
- Asnsd1 (asparagine synthetase domain containing 1)
- Bloc1s6 (biogenesis of lysosomal organelles complex 1 subunit 6)
- Ctps1 (CTP synthase 1)
- Gls (glutaminase)
- Gls2 (glutaminase 2)

Genes annotated directly: acts upstream of or within, ISO (4):
- Mecp2 (methyl CpG binding protein 2)
- Phgdh (phosphoglycerate dehydrogenase)
- Fabp1 (fatty acid binding protein 1)
- Mttp (microsomal triglyceride transfer protein)

Further genes annotated to more specific terms (9):
Pycr1, Asl, Glul, Aldh18a1, Got2, Ppat, Pycr3, Pycr2, Oat

GO term: L-glutamine metabolic process
The chemical reactions and pathways involving glutamine, 2-amino-4-carbamoylbutanoic acid.
Identifier: GO:0006541
Synonyms: glutamine metabolism
Parent terms: is a proteinogenic amino acid metabolic process
Child terms with annotated genes: L-glutamine catabolic process (10); ammonia assimilation cycle (1); L-glutamine biosynthetic process (1)
